Organism: Pseudomonas aeruginosa PAO1
Source: Gene Ontology annotations
Aspect: molecular function
Evidence codes: IBA biological aspect of ancestor; IEA electronic annotation

Genes annotated directly (2):
- ldhA: enables, IEA; IBA
- PA4772 (ferredoxin): enables, IBA

GO term: D-lactate dehydrogenase (NAD+) activity
Catalysis of the reaction: (R)-lactate + NAD+ = H+ + NADH + pyruvate.
Identifier: GO:0008720
Parent terms: is a D-lactate dehydrogenase activity; is a (2R)-2-hydroxyacid dehydrogenase (NAD+) activity
